# ATP13A4

Organism: Homo sapiens
Source: miEAA, miRTarBase mature

microRNAs (43):
- hsa-miR-1227-3p
- hsa-miR-1251-5p
- hsa-miR-1257
- hsa-miR-1287-3p
- hsa-miR-1827
- hsa-miR-3650
- hsa-miR-3659
- hsa-miR-3929
- hsa-miR-4252
- hsa-miR-4286
- hsa-miR-4293
- hsa-miR-4478
- hsa-miR-4480
- hsa-miR-4497
- hsa-miR-4649-3p
- hsa-miR-4679
- hsa-miR-4722-5p
- hsa-miR-4768-3p
- hsa-miR-4786-3p
- hsa-miR-4790-3p
- hsa-miR-4793-3p
- hsa-miR-485-5p
- hsa-miR-5186
- hsa-miR-550b-2-5p
- hsa-miR-5591-3p
- hsa-miR-5684
- hsa-miR-595
- hsa-miR-596
- hsa-miR-6513-3p
- hsa-miR-660-5p
- hsa-miR-661
- hsa-miR-665
- hsa-miR-6729-3p
- hsa-miR-6808-5p
- hsa-miR-6884-5p
- hsa-miR-6893-5p
- hsa-miR-7160-5p
- hsa-miR-759
- hsa-miR-7703
- hsa-miR-7843-3p
- hsa-miR-9-3p
- hsa-miR-922
- hsa-miR-940
